# Ybx3

Organism: Mus musculus
Source: miEAA, miRTarBase mature

microRNAs (3):
- mmu-miR-9-5p
- mmu-miR-181a-5p
- mmu-miR-30e-5p
